Organism: Mus musculus
Source: Enrichr library MGI Mammalian Phenotype 2017
Set type: genes associated with a phenotype

Genes (12):
- Pparg (peroxisome proliferator activated receptor gamma)
- Sim1 (single-minded family bHLH transcription factor 1)
- Cidec (cell death-inducing DFFA-like effector c)
- Cideb (cell death-inducing DNA fragmentation factor, alpha subunit-like effector B)
- Aebp1 (AE binding protein 1)
- Bscl2 (BSCL2 lipid droplet biogenesis associated, seipin)
- Rbl1 (RB transcriptional corepressor like 1)
- Cyp19a1 (cytochrome P450, family 19, subfamily a, polypeptide 1)
- Kdm3a (lysine (K)-specific demethylase 3A)
- Ppargc1b (peroxisome proliferative activated receptor, gamma, coactivator 1 beta)
- Cebpa (CCAAT/enhancer binding protein alpha)
- Opa3 (optic atrophy 3)

Gene set: MP:0002970 abnormal white adipose tissue morphology
